# yield

Organism: Homo sapiens
Source: Harmonizome dataset GeneRIF Biological Term Annotations
Set type: biological term
Association: gene-biological term associations from literature-supported statements describing functions of genes
Measurement: association by literature curation

Genes (104):
- ABCC8 (ATP binding cassette subfamily C member 8)
- ACSL6 (acyl-CoA synthetase long chain family member 6)
- AFP (alpha fetoprotein)
- AGER (advanced glycosylation end-product specific receptor)
- ALDH2 (aldehyde dehydrogenase 2 family member)
- AMH (anti-Mullerian hormone)
- APOA2 (apolipoprotein A2)
- APP (amyloid beta precursor protein)
- ARFGAP1 (ARF GTPase activating protein 1)
- ASIC1 (acid sensing ion channel subunit 1)
- ASIC2 (acid sensing ion channel subunit 2)
- ATP2C1 (ATPase secretory pathway Ca2+ transporting 1)
- BAG4 (BAG cochaperone 4)
- BDNF (brain derived neurotrophic factor)
- BRAF (B-Raf proto-oncogene, serine/threonine kinase)
- BRCA1 (BRCA1 DNA repair associated)
- CACNA1C (calcium voltage-gated channel subunit alpha1 C)
- CASR (calcium sensing receptor)
- CCR7 (C-C motif chemokine receptor 7)
- CD24 (CD24 molecule)
- CD34 (CD34 molecule)
- CD44 (CD44 molecule (IN blood group))
- CDC25C (cell division cycle 25C)
- CETP (cholesteryl ester transfer protein)
- CFH (complement factor H)
- CFTR (CF transmembrane conductance regulator)
- CNR1 (cannabinoid receptor 1)
- CRP (C-reactive protein)
- CTSB (cathepsin B)
- CXCR4 (C-X-C motif chemokine receptor 4)
- CYP7B1 (cytochrome P450 family 7 subfamily B member 1)
- EDN1 (endothelin 1)
- EDNRA (endothelin receptor type A)
- EIF2AK2 (eukaryotic translation initiation factor 2 alpha kinase 2)
- ERBB2 (erb-b2 receptor tyrosine kinase 2)
- ESR1 (estrogen receptor 1)
- F2 (coagulation factor II, thrombin)
- F9 (coagulation factor IX)
- FBXW7 (F-box and WD repeat domain containing 7)
- FGF1 (fibroblast growth factor 1)
- FGFR1 (fibroblast growth factor receptor 1)
- FLCN (folliculin)
- FMR1 (fragile X messenger ribonucleoprotein 1)
- FOS (Fos proto-oncogene, AP-1 transcription factor subunit)
- FOXC2 (forkhead box C2)
- FZD3 (frizzled class receptor 3)
- GCK (glucokinase)
- GPSM2 (G protein signaling modulator 2)
- HBA1 (hemoglobin subunit alpha 1)
- HGF (hepatocyte growth factor)
- HLA-A (major histocompatibility complex, class I, A)
- HSD11B1 (hydroxysteroid 11-beta dehydrogenase 1)
- IDH1 (isocitrate dehydrogenase (NADP(+)) 1)
- IDH2 (isocitrate dehydrogenase (NADP(+)) 2)
- IFNG (interferon gamma)
- IFNL3 (interferon lambda 3)
- KCNJ11 (potassium inwardly rectifying channel subfamily J member 11)
- KIT (KIT proto-oncogene, receptor tyrosine kinase)
- KLF4 (KLF transcription factor 4)
- KRAS (KRas proto-oncogene, GTPase)
- LHCGR (luteinizing hormone/choriogonadotropin receptor)
- LIPC (lipase C, hepatic type)
- LMNA (lamin A/C)
- MARK2 (microtubule affinity regulating kinase 2)
- MEFV (MEFV innate immunity regulator, pyrin)
- MLNR (motilin receptor)
- MUSK (muscle associated receptor tyrosine kinase)
- NME1 (NME/NM23 nucleoside diphosphate kinase 1)
- NPPB (natriuretic peptide B)
- NUDT5 (nudix hydrolase 5)
- NUMA1 (nuclear mitotic apparatus protein 1)
- OPRM1 (opioid receptor mu 1)
- POU5F1 (POU class 5 homeobox 1)
- PPIA (peptidylprolyl isomerase A)
- PRF1 (perforin 1)
- PRKCA (protein kinase C alpha)
- PRNP (prion protein (Kanno blood group))
- PROX1 (prospero homeobox 1)
- PRSS1 (serine protease 1)
- PTPN11 (protein tyrosine phosphatase non-receptor type 11)
- QSOX1 (quiescin sulfhydryl oxidase 1)
- RAD52 (RAD52 DNA repair protein)
- RAF1 (Raf-1 proto-oncogene, serine/threonine kinase)
- SAMHD1 (SAM and HD domain containing deoxynucleoside triphosphate triphosphohydrolase 1)
- SCTR (secretin receptor)
- SGK1 (serum/glucocorticoid regulated kinase 1)
- SHBG (sex hormone binding globulin)
- SIRT5 (sirtuin 5)
- SLC26A4 (solute carrier family 26 member 4)
- SLC6A4 (solute carrier family 6 member 4)
- SLC7A5 (solute carrier family 7 member 5)
- SOD1 (superoxide dismutase 1)
- SOX2 (SRY-box transcription factor 2)
- TAT (tyrosine aminotransferase)
- TCF12 (transcription factor 12)
- TGFB1 (transforming growth factor beta 1)
- TGFB2 (transforming growth factor beta 2)
- TGFB3 (transforming growth factor beta 3)
- TNF (tumor necrosis factor)
- TP53 (tumor protein p53)
- TP63 (tumor protein p63)
- URM1 (ubiquitin related modifier 1)
- VCL (vinculin)
- YWHAQ (tyrosine 3-monooxygenase/tryptophan 5-monooxygenase activation protein theta)
